Heart Diseases
Homo sapiens, DisGeNET, all sources

UMLS: C0018799
Class: Disease or Syndrome

Score 0.3 or more (46):
- NPPB (natriuretic peptide B)
- ATP2A2 (ATPase sarcoplasmic/endoplasmic reticulum Ca2+ transporting 2)
- TIMP1 (TIMP metallopeptidase inhibitor 1)
- CRP (C-reactive protein)
- AGT (angiotensinogen)
- ALB (albumin)
- TNNI3 (troponin I3, cardiac type)
- PON1 (paraoxonase 1)
- SIRT1 (sirtuin 1)
- HSPB6 (heat shock protein family B (small) member 6)
- CYBA (cytochrome b-245 alpha chain)
- EPO (erythropoietin)
- GCG (glucagon)
- SPP1 (secreted phosphoprotein 1)
- VEGFA (vascular endothelial growth factor A)
- PNPLA2 (patatin like domain 2, triacylglycerol lipase)
- MIR21 (microRNA 21)
- MIR34A (microRNA 34a)
- ADRA2A (adrenoceptor alpha 2A)
- APEX1 (apurinic/apyrimidinic endodeoxyribonuclease 1)
- ATP5PF (ATP synthase peripheral stalk subunit F6)
- B2M (beta-2-microglobulin)
- ABCC2 (ATP binding cassette subfamily C member 2)
- CSF3 (colony stimulating factor 3)
- HADHB (hydroxyacyl-CoA dehydrogenase trifunctional multienzyme complex subunit beta)
- HDAC1 (histone deacetylase 1)
- ABCC1 (ATP binding cassette subfamily C member 1 (ABCC1 blood group))
- MT2A (metallothionein 2A)
- NCF4 (neutrophil cytosolic factor 4)
- OGG1 (8-oxoguanine DNA glycosylase)
- PPP2CA (protein phosphatase 2 catalytic subunit alpha)
- PSMA2 (proteasome 20S subunit alpha 2)
- PTGIR (prostaglandin I2 receptor)
- RAC2 (Rac family small GTPase 2)
- RARG (retinoic acid receptor gamma)
- SCO1 (synthesis of cytochrome C oxidase 1)
- SFRP1 (secreted frizzled related protein 1)
- SLC4A3 (solute carrier family 4 member 3)
- TCF4 (transcription factor 4)
- TH (tyrosine hydroxylase)
- TNNT2 (troponin T2, cardiac type)
- XDH (xanthine dehydrogenase)
- HDAC3 (histone deacetylase 3)
- BSN (bassoon presynaptic cytomatrix protein)
- S1PR2 (sphingosine-1-phosphate receptor 2)
- UNC45B (unc-45 myosin chaperone B)

Score 0.1 to 0.3 (29):
EDN1, ALDH2, JAK2, STAT3, THBS1, PPARGC1A, BAX, CASP3, CASP8, CASP9, CP, CYP1A1, CYP11B1, EP300, FBN1, GSK3B, IL18, LIPE, NPPC, ABCB1, PLN, CASP12, PTPN11, APOE, ACE,
LMNA, RYR2, TNF, TTN

Score below 0.1, mostly text-mined (462):
COPD CD36 GATA4 TTR IL1B SCN5A NKX2-5 LGALS3 NR3C2 REN ADRB1 DMD MMP9 NLRP3 CAV3 CCN2 GJA1 IGF1 IL6 IL10 MYBPC3 NFE2L2 PDE5A GDF15 CHDH
ACE2 FSD1 FSD1L RBM20 ACTB ADM GRK2 AMPD1 APOB AR CCR5 DES EGFR GABPA HIF1A HMGB1 TNC IL1A KCNQ1 LOX LPA LPL MMP2 MYH7 NOS3
PIK3CA PIK3CG PRKAA1 PRKAA2 PRKAB1 PRKCA TBX5 TGFB1 VWF FGF23 APLN ADIPOQ SIRT3 TNNI3K TBX20 AGTR1 ANGPT2 AVP VPS51 CHRM3 CYP2D6 CYP19A1 DNAH8 ESR2 F2
FXN GAST GLA HFE ILK KCNH2 LDLR MBL2 NFATC1 NPPA PAH PDE9A PIK3CB PIK3CD PRKG1 SGCD THBS2 TMSB4X TP53 TSC2 NRIP1 TP63 HAND1 ABCB6 RAPGEF3
SMUG1 SIRT6 GHRL VKORC1 OBSCN MUC16 BTBD8 MIR122 MIR182 MIR25 MIR499A AAVS1 ABCA1 ABO ACTA2 ADD3 PARP1 GRK3 AGTR2 APLNR ANGPT1 ANK2 ANXA5 APOC1 APOC3
AREG ARG1 ARSD ARSL BCL2L1 BMPR2 BNIP3 BNIP3L BRAF BSG CAD CALCA CALM3 CAMK2D CAPN1 CASQ2 CAT CBS CCK SCARB1 ENTPD1 CDC20 CMA1 COL1A2 COL11A2
CRABP1 CRYAB CTF1 CTLA4 CXADR CYP2C9 CYP2E1 CYP2J2 DBT DECR1 NQO1 DIO3 DPP6 DRD4 DSC2 DSG2 EFNA5 ELN EMD ENO1 EPHB2 EPRS1 ERBB2 ETS1 F3
F8 FABP3 FGF1 FGF2 FLI1 FLT4 MTOR XRCC6 GALNS GAS6 GATA6 GHR GJA3 GJA4 GJA5 GJA8 GJB2 GLP1R CXCR3 GPER1 GRK5 GPT GPX3 CXCL1 GSN
HBG2 HCL2 HTT HDAC2 HGF HLA-C HLA-DPB1 HNF4A TLX2 HOXC5 HSF1 HTR4 IAPP ICAM1 IDUA IFNG IGF2 IGF2R IL1RN IL4 IL4R CXCR2 IL11 IL13RA1 IL17A
IMPA1 INSRR IRF1 ITIH4 ITPR2 JUP KCNE1 KCNH1 KCNJ2 KHK KIR2DL2 KIR2DL3 LAMP2 LCK LCN2 LOXL1 LRP6 LTA LTBP2 LTBP3 TACSTD2 SMAD6 MB MEF2A MET
MGAT1 MMP3 MTHFR MYC MYD88 MYH6 MYL3 MYL4 MYLK MYO6 NAGLU NEDD4 NF1 NOS2 NPY NPR3 NTRK2 OCA2 P2RY1 PAPPA SERPINF1 PF4 PF4V1 PIM1 PKP2
PON2 PPARA PRKCB MAPK1 PTBP1 RBP4 REG1A REST RHCE RRAD S100A12 SCN10A CXCL12 SELP SHBG SLC2A1 SLC2A4 SLC5A2 SLC9A1 SLC25A1 SOD2 SPARC SPRR2B SRM SSB
ST2 SULT1E1 TGFBI THBD TIMP3 TIMP4 TLR2 TLR4 TM7SF2 TNNC1 TPM1 TRAF6 TRPC3 TSC1 UBA1 UGT2B7 VCL VDR VEGFB CXCR4 DDX39B FXR1 TAM BRAP NR0B2
KLF11 DGKE VAMP8 BECN1 DLK1 HESX1 KAT2B WASF1 PKD2L1 MYOM2 IL33R PTTG1 PPIG KL RAB9A ADAMTS1 TECR KEAP1 HEPH HDAC5 HCN4 DNM1L ABCC9 DDX39A GDF11
RAMP3 SPEG AKR1A1 CORIN NFAT5 GJB6 HPSE SLC7A9 LDB3 MMRN1 ATF6 NCOA6 TAB2 SYNE1 ARHGEF12 ZFPM2 SF3B1 ANGPTL2 BRD4 AMACR SNHG1 PLA2G15 PTPN22 FGF21 ANKRD1
HPGDS SETD2 CD274 NPC1L1 UBQLN1 KCNIP2 EHD3 MINK1 GLRX2 TRPV2 PRKAG2 KLF13 PTOV1 KCNK10 TRPM4 DYM MARCHF1 AGGF1 MAP1S ASXL2 IMPACT CHD7 BEX1 ACSS2 CFC1
RETN FAM20C JPH2 ADAMTSL3 SLC24A3 HAMP ADGRL4 STRA6 NOX5 PAGR1 EHMT1 ZC3H12A FHOD3 ZBP1 LBH EMILIN2 ACCS LOXL3 RHOT2 PRRT2 APOA5 SLCO6A1 GATA5 PRICKLE1 THAP5
DAND5 ZUP1 RBM24 PCSK9 TINCR TAB3 TAS2R50 IS1 NEAT1 C1QTNF9 CPP GSTK1 ENHO MIRLET7E MIR100 MIR146A MIR155 MIR195 MIR200A MIR206 MIR208A MIR217 MIR22 MIR27A MIR30C1
MIR30C2 MIR96 ZFAS1 MIR486-1 UCA1 CCR2 KIR2DS2 MIR1260A MICA HIF1A-AS1 PGR-AS1 RN7SL263P
